# GO0019905 syntaxin binding

Organism: Homo sapiens
Source: miEAA, miRWalk GO mature

microRNAs (45):
hsa-miR-423-3p, hsa-miR-26b-5p, hsa-miR-7-5p, hsa-miR-192-5p, hsa-miR-34c-5p, hsa-miR-378a-3p, hsa-miR-193b-3p, hsa-miR-15b-5p, hsa-miR-199a-3p, hsa-miR-340-5p, hsa-miR-27a-3p, hsa-miR-98-5p, hsa-miR-32-5p, hsa-let-7e-5p, hsa-miR-320b, hsa-miR-17-5p, hsa-miR-33b-5p, hsa-miR-34a-5p, hsa-miR-30b-5p, hsa-miR-550a-3p, hsa-miR-124-3p, hsa-miR-122-5p, hsa-miR-3176, hsa-miR-186-5p, hsa-miR-100-5p,
hsa-miR-16-5p, hsa-miR-26a-5p, hsa-miR-101-3p, hsa-miR-758-3p, hsa-miR-1227-3p, hsa-miR-92a-3p, hsa-miR-215-5p, hsa-miR-877-3p, hsa-miR-196b-5p, hsa-miR-25-3p, hsa-miR-33a-5p, hsa-miR-484, hsa-let-7b-5p, hsa-miR-199a-5p, hsa-miR-34b-5p, hsa-miR-103a-3p, hsa-miR-93-5p, hsa-miR-615-3p, hsa-miR-19a-3p, hsa-miR-1-3p
